ZNF705D (zinc finger protein 705D)
Homo sapiens, ChEA3 tissue library, urinary

Content: genes co-expressed with the factor in samples of this tissue

Co-expressed genes (300):
RP11-23J9.3, OR2A14, RP11-986G18.3, WHR1B, KLF17P2, RP11-192I24.1, ENPP7P7, RP13-210D15.9, RP11-265D19.6, PDZK1P1, MT1CP, RP11-955H22.2, LY6L, RP11-645C24.4, RP11-322N21.2, MT1DP, AC073135.8, CICP6, CTB-161M19.2, RP3-369A17.2, OOSP1, AKR1C8, GLYCAM1, GLYATL1P1, PDZK1,
TRPC5OS, RP11-385J1.3, CFAP99, BCRP1, POLDIP2, RP11-211N8.3, AC010642.2, RP11-513O17.1, NIPA2P1, SAA4, OR4B2P, AC073464.7, CLEC20A, RP11-408E5.4, RP11-260N14.1, ETDB, AC007228.8, RP11-641A6.8, CTD-2302A16.2, C5orf67, HMGN2P47, GRIFIN, C11orf97, IMPA1P1, SMIM2,
RNF2P1, KRT18P34, OR5BA1P, ST3GAL1P1, OR6M3P, LRCOL1, RP11-79P5.3, AC005255.5, DAQB-331I12.15, AL450992.6, ALG1L9P, RP11-119J18.1, ADAM6, XXBAC-BPG32J3.20, CCDC175, RP4-803A2.2, MRPL42P4, ERICH6, FAM25EP, RP11-702H23.2, R3HDML, RP1-172N19.1, RP1-131F15.2, RP11-690I21.3, CCDC179,
YWHAEP7, AC005041.11, NUS1P2, MEI4, NXF5, ENPP7P3, DFFBP1, RP11-96A1.4, RP11-388E23.3, AC007389.1, RP11-346J10.2, RP11-527L4.9, PCBP2, TUBB8P7, RP11-203P23.2, RPL7P60, RP11-215A19.2, CDRT15, MUC22, OR2A42, ENPP7P5, CD177P1, CLDN34, BCRP4, DEFA10P,
RP11-392E22.5, SCN3A, AC138028.1, ABCB1, CMTM2, AKR1C7P, RP11-204M4.2, RP11-475I24.9, LAP3, LRRC37A11P, FAM86B2, ENPP7P8, RP11-267J23.4, GLYATL1P2, SCAMP1, AC010646.3, RP11-214K3.25, LILRA3, AC016700.4, VENTXP6, REG3G, CDIPTOSP, PTP4A1P6, RP11-402P6.13, RP11-134E15.1,
RP11-343C2.7, UOX, SLC25A52, ENPP7P14, CNTNAP3P1, FIGNL2, FAM86KP, PYY2, RP13-210D15.4, ANTXRL, OR6M2P, RP11-51F16.9, GUCY2EP, SAA2-SAA4, RP11-522B15.6, HNRNPA1P9, TMEM191B, OFD1P6Y, RP11-456J20.1, RP11-111F5.5, RP11-65B7.2, DUXAP4, AC005281.1, DRICH1, AMD1P1,
TRBV11-1, KRT18P12, TRIM26BP, CTC-457E21.10, TMED6, PLGLA, NCAPGP2, OR14A2, PSPC1P1, RP3-511B24.5, CATSPERZ, MLEC, MED28P2, RP11-307N16.6, RP11-157L3.10, RP11-360D2.1, HSD17B3, RP11-262H14.11, PDXDC1, CNTNAP3P5, OR2AS1P, SLC38A3, SNRPCP3, AGAP7P, RP11-502M1.1,
LINC02881, LIAT1, CYP4F32P, ACOT6, FAM166AP4, RP11-20P5.2, ANKRD62P1, HNRNPA1P7, HMGN2P36, OR3A3, PDPK1, OR2A4, OR9I3P, KRT127P, RP11-50E11.2, HMGN2P27, RP11-10K17.3, KIAA0040, RP11-113C12.4, GXYLT1P4, SORD2P, OR6E1P, RP5-875O13.6, TRMT112P5, RAB40AL,
ESRRAP2, RP11-605P22.1, RP11-435F17.3, RP11-83J16.3, LMO7DN, RP11-100G15.12, CTC-459F4.6, EEF1DP2, ACR, RP11-368M16.7, CCDC196, OR4D7P, RP4-665N4.4, RP11-34H11.3, FSIP1, LRRC37A6P, LYPD8, PRR13P5, CCND2P1, RP1-172H20.4, FAM187A, AC073464.11, PDPK2P, C4BPA, ST13P5,
RP11-213G2.1, RP11-244E17.1, MOXD2P, RP11-23J9.6, TUBA3E, RP11-588H23.5, RP3-391O22.3, RP11-351O2.2, OR51K1P, PINK1, MED28P8, OR10Y1P, ACSM5P1, RP11-104G3.2, RPS3AP34, MYLK4, RP11-12A20.13, RP11-100G15.10, RP11-119D9.4, PLA2G15, FAM91A1, OFD1P5Y, TPPP2, CCPG1, FAM25BP,
CYP2G1P, KRTAP5-11, ANKRD18CP, RP11-73B2.6, C14orf180, TEN1, MED28P7, FGL1, OR52V1P, LBX2, OR2A1, NPPA, RP11-12A20.4, GOLGA6L1, ZBTB45P1, LGALS17A, RP5-1061H20.3, PRSS51, AC005255.3, ASRGL1, OR6U2P, RP11-466P24.5, SNRPCP17, RP11-141C7.5, OR2A5,
SFTA3, RP11-157L3.6, IQUB, ZNF729, PGA5, DPPA2P4, ABHD16A, ENO4, AC018735.1, CR848007.2, IGKJ2, RP11-335G20.7, OR56B4, SMPDL3B, TRGV3, CYP4F25P, ZNF839, XXBAC-BPG181B23.6, RNASE3, DNAAF19, UBXN8, OR7E47P, PHKG1P1, OR2A9P, CDRT15P1
